Organism: Homo sapiens
Source: Harmonizome dataset GO Molecular Function Annotations
Set type: molecular function
Association: gene-molecular function associations from curated gene annotations
Measurement: association by literature curation

Genes (1):
SLC7A11

Set: sulfur-containing amino acid secondary active transmembrane transporter activity
Catalysis of the transfer of sulfur-containing amino acid from one side of the membrane to the other, up its concentration gradient. The transporter binds the solute and undergoes a series of conformational changes. Transport works equally well in either direction and is driven by a chemiosmotic source of energy. Chemiosmotic sources of energy include uniport, symport or antiport. (Gene Ontology, GO_1901680)
Link: http://amigo.geneontology.org/amigo/term/GO:1901680
